Organism: Caenorhabditis elegans
Source: Gene Ontology annotations
Aspect: cellular component
Evidence codes: IDA direct assay; IEA electronic annotation; ISS sequence or structural similarity

Genes annotated directly (7):
- plx-2 (Plexin-2): located in, IDA PMID:22197242
- wsp-1 (CRIB domain-containing protein): located in, IDA PMID:12640035
- laf-1 (ATP-dependent RNA helicase laf-1): located in, ISS
- arx-1 (Actin-related protein 3): located in, IDA PMID:12640035; IEA
- rol-3 (Protein roller-3): located in, IDA PMID:23733356
- madd-2 (E3 ubiquitin-protein ligase TRIM9): located in, IDA PMID:20627078
- ani-1 (Anillin-like protein 1): located in, IDA PMID:25843030

Further genes annotated to more specific terms (31):
abi-1 arl-13 crml-1 dat-1 dbn-1 dex-1 dma-1 dyf-7 efa-6 egl-36 F54F2.7 glr-1 inpp-1 lgc-36 lgc-37 mec-2 mec-4 mig-10 mps-1 plc-3 seb-3 shw-1 shw-3 sol-1 sol-2
srtx-1 tln-1 unc-7 zig-10 zig-6 zig-8

GO term: cell leading edge
The area of a motile cell closest to the direction of movement.
Identifier: GO:0031252
Synonyms: front of cell; leading edge of cell
Parent terms: is a cellular anatomical structure
Child terms with annotated genes: ruffle (4); lamellipodium (6); leading edge membrane (23); growth cone leading edge (1)
